GO term: inositol 1,4,5 trisphosphate binding
Species: Homo sapiens
Database: Gene Ontology annotations
Description: Binding to inositol 1,4,5 trisphosphate.
Identifier: GO:0070679
Synonyms: InsP3 binding; IP3 binding
Parent terms: is a anion binding; is a alcohol binding
Aspect: molecular function
Evidence codes: IBA biological aspect of ancestor; IDA direct assay; IEA electronic annotation; ISS sequence or structural similarity

Genes annotated directly (12):
- CYTH2 (cytohesin 2): enables, ISS
- ITPR1 (inositol 1,4,5-trisphosphate receptor type 1): enables, IEA; ISS; IBA
- ITPR2 (inositol 1,4,5-trisphosphate receptor type 2): enables, IEA; IBA
- ITPR3 (inositol 1,4,5-trisphosphate receptor type 3): enables, IDA PMID:8288584; IEA; IBA
- PLCL2 (phospholipase C like 2): enables, IEA
- RPH3A (rabphilin 3A): enables, ISS
- TRPC1 (transient receptor potential cation channel subfamily C member 1): enables, IDA PMID:14505576; IBA
- TRPC3 (transient receptor potential cation channel subfamily C member 3): enables, IDA PMID:14505576; IBA
- TRPC4 (transient receptor potential cation channel subfamily C member 4): enables, IBA; IEA
- TRPC5 (transient receptor potential cation channel subfamily C member 5): enables, IBA; IEA
- TRPC6 (transient receptor potential cation channel subfamily C member 6): enables, IDA PMID:14505576; IBA
- TRPC7 (transient receptor potential cation channel subfamily C member 7): enables, IBA
